ClinVar Gene-Phenotype Associations 2025
Organism: Homo sapiens
Source: Harmonizome
SNP-phenotype associations curated by ClinVar users from various sources

Sitosterolemia: ABCG5, ABCG8, DYNC2LI1
Piebaldism: KIT, SNAI2
  OMIM mapping confirmed by DO. [SN]. (Human Disease Ontology, DOID_3263)
Sarcoglycanopathy: SACS, SGCA, SGCG
Arrhinia: SMCHD1
Pancytopenia: RUNX1, TCN2
Hyperphosphatasia: PGAP2, PGAP3, PIGO, PIGV, PIGW, PIGY
Hypopigmentation: CLCN7
Cardioencephalomyopathy: COA6, COX15, NCAPH2, SCO2, SURF1
Photophobia: CNGA3
  Excessive sensitivity to light with the sensation of discomfort or pain in the eyes due to exposure to bright light. (Human Phenotype Ontology, HP_0000613)
Xanthinuria: MOCOS, XDH
  A purine-pyrimidine metabolic disorder characterized by deficiency of xanthine oxidase, resulting in excretion of large amounts of xanthine in the urine and the formation of xanthine stones. (Human Disease Ontology, DOID_0060236)
Myocarditis: ABCD1, BAG3, DSPP, MYH7, TTR
  An extrinsic cardiomyopathy that is characterized as an inflammation of the heart muscle. (Human Disease Ontology, DOID_820)
Interferons: IFNL3
Adrenoleukodystrophy: ABCD1
  A leukodystrophy that disrupts the breakdown of very-long-chain fatty acids resulting in progressive brain damage, failure of the adrenal glands and eventually death. (Human Disease Ontology, DOID_10588)
Maculopathy: ABCA4, PRPH2
Hyperparathyroidism: CDC73, GCM2, MEN1, TRPV6
  A parathyroid gland disease characterized by an overactivity of the parathyroid glands, leading to an excess of parathyroid hormone in the body. (Human Disease Ontology, DOID_13543)
Onychodystrophy: PIGF
Leprosy: CCDC122, LACC1, LRRK2, NOD2, PRKN, TLR2
  A chronic granulomatous infection caused by MYCOBACTERIUM LEPRAE. The granulomatous lesions are manifested in the skin, the mucous membranes, and the peripheral nerves. Two polar or principal types are lepromatous and tuberculoid. (Experimental Factor Ontology, EFO_0001054)
Hyperreflexia: AAAS, KIF1A
  Hyperreflexia is the presence of hyperactive stretch reflexes of the muscles. (Human Phenotype Ontology, HP_0001347)
Hypertension: ADD1, AGTR1, AGXT, GNB3
  Persistently high systemic arterial BLOOD PRESSURE. Based on multiple readings (BLOOD PRESSURE DETERMINATION), hypertension is currently defined as when SYSTOLIC PRESSURE is consistently greater than 140 mm Hg or when DIASTOLIC PRESSURE is consistently 90 mm Hg or more. (Experimental Factor Ontology, EFO_0000537)
Hyperphosphatasemia: TNFRSF11B
Vasculitis: CCM2
  A vascular disease that is characterized by inflammation of the blood vessels. (Human Disease Ontology, DOID_865)
BLEPHAROPHIMO: FOXL2
Caveolinopathy: CAV3
Boceprevir: IFNL3, IFNL4
Neurodevelopmental: FBXW11
Finnish: GSN
AMYLOIDO: TTR
Polyneuropathy: GBE1, GDAP1, MED25, REEP1, SPG7, TGM6
LEUKODYSTRO: CST3
OBES: MC4R
